Benz[a]anthracene
Homo sapiens, DSigDB

Evidence: PubChem bioassay activity

Targets (4):
- AR (androgen receptor): Potency 68.5896 uM
- ESR1 (estrogen receptor 1): Potency 48.5577 uM; Potency 54.6489 uM; Potency 55.136 uM; Ratio Potency (uM) 55.136 uM
- NFE2L2 (NFE2 like bZIP transcription factor 2): Potency 6.1131 uM; Ratio Potency (uM) 8.02137 uM; Ratio Potency (uM) 10.4614 uM; Potency 12.1972 uM
- AHR (aryl hydrocarbon receptor): Potency 4.3409 uM; AhR Potency (uM) 4.85577 uM; Potency 6.859 uM; AhR Potency (uM) 11.3305 uM
